Set: plasma
Species: Homo sapiens
Database: Harmonizome dataset Phosphosite Textmining Biological Term Annotations
Set type: biological term
Association: protein-biological term associations by occurrence of biological term in abstracts of publications describing phosphosite on protein
Measurement: association by text-mining

Genes (425):
PXN, MAPT, PRKCB, PRKAB1, MAPK3, ASIC1, AGTR1, RPH3A, GABRA4, PIP4K2A, VTN, STIM1, SLC1A2, CBL, WNK1, ACACA, GLRB, IL9R, KCNQ3, BAIAP2L1, SLC23A2, MSN, MAP4K1, CCDC50, IKBKB,
KCNK9, RRAD, GRIK2, RGS10, EIF2AK3, LLGL1, PLD1, NDRG1, TOPBP1, ATP2B4, LPXN, GRIA2, FGF2, AVPR2, INPPL1, PRKAA1, KCNA1, SLC6A1, PPP1R1B, EIF4G1, SLC38A3, TNK2, STXBP1, ITGB4, CDC42,
GRIP1, RND3, GRK2, TSC2, CACNA1C, ACE, NEDD4L, SLC14A2, PTK2, SH3PXD2A, PRKCA, GDI1, SYK, CLASP2, GNB1, AKAP12, CCR5, LNPEP, IRS1, RAB11FIP2, ASGR2, BASP1, DAG1, KCNK2, MAPK8,
STAT6, AKT1, SIK1, PRKCE, NFKBIA, IRAK1, DOK1, ADCY8, ABCG2, AHSG, SRC, EIF4EBP1, H3C1, PITPNB, MUC1, MAPK14, RPS6, RDX, GABBR2, SYT2, LAT, KNG1, CD79A, FOXO3, KSR1,
SIRPA, SYTL1, MPZ, RAB3IP, GRM5, GSK3B, PLK1, TBC1D1, CLDN5, SRR, TRPV4, NOX4, ARHGDIA, HSPB1, CREB1, CALM1, CAV2, USP4, GYS1, CTNNB1, WASL, CCKBR, RALB, FLOT1, OXSR1,
G6PD, PTPN1, SLC4A1, YAP1, EXOC7, FZD3, MAPK1, GUCY1B1, PPP1R9B, AFDN, GRIA1, SNAP23, DNER, CANX, TP53, MAPK7, GRIN2A, AQP9, TPD52, GRIN1, PAM, C2CD5, GEM, SLC10A1, SNAP25,
HBEGF, PI4KB, LAIR1, MAPK11, L1CAM, PRKD1, TOM1L1, GHRL, ASAP3, STK38, NCF1, GRIN2B, CHRNA7, SCNN1A, AP2M1, SLC6A2, STX1B, REM2, OPRM1, ANXA2, SLC6A4, STK11, SLC12A6, SLC9A3, PLCG2,
CHEK1, CBLB, RUFY1, SNCA, PLCB1, CTBP1, JUN, INPP5D, MDM2, NPHS1, BCKDHA, TNNT2, CYTH1, WWTR1, RPS6KB1, GABRB2, VANGL2, TRIM28, INSR, TJP2, SLC26A4, VIM, SGK3, SPTAN1, STAP2,
ARRB1, C5AR1, SLC12A5, APPL1, MYL9, NUMB, TIAM2, RAF1, PDZK1, CFL1, EIF2S1, SSTR2, PAK1, ANXA1, RHBG, BCAR1, SLC12A1, MTOR, IFNAR1, KRAS, SLC12A3, ATP7A, GAB1, RTKN, MYLK,
PKDCC, RIN1, S100A9, TFAP2A, CNN3, SLC29A1, FGFR3, GAB2, DLG1, GCSAM, MARK2, MYL12B, MC1R, NTRK2, NHERF1, GJA1, SH2B1, CAPN2, STX1A, BAD, OPRD1, PDPK1, MARCKS, RPS6KA1, ERBB3,
PRL, LIPE, JAK1, HCLS1, FLNA, C3, TRHR, PIK3R1, LRP6, SHC1, ADD2, CD44, DMBT1, FOS, NPR1, CACNB2, STMN1, AQP5, PPP2CA, CLDN16, CAVIN1, CDK5, PKD2, ADD1, KRT18,
PHB1, MC4R, ADAM17, KCNJ16, PLN, NOXA1, STXBP4, SYN1, FXYD1, SPHK1, NEU3, SAMSN1, SOCS3, PRKD3, PLCG1, PDHA1, RALA, CYTH2, F5, CCDC88A, CASR, CLCN2, DAPP1, SPP1, PRKCQ,
RGS4, PSEN1, FRS2, MARK3, SPRY2, STAT3, PCSK9, VASP, CEACAM1, SLC4A3, PKN1, CLCN3, FAS, CKAP4, TRPC3, REM1, SLC1A1, PTK2B, NOS3, PLSCR1, STXBP3, ICAM3, PRKCG, SIT1, TRPV1,
CERT1, APOA1, TRPC6, GSK3A, MVB12B, ZAP70, PRKCD, COL4A3, GABRB3, PIP5K1B, PAG1, RHOU, FLOT2, AP2B1, PTEN, CTTN, ADRB2, NTSR2, MIP, CDK1, DAB1, RET, CYTH3, OCLN, FOXO1,
SH2B2, SPHK2, SCRIB, TBC1D4, HDAC4, AQP2, NHERF4, TNNI3, LCP1, ATP1A1, BCHE, PLG, JAK2, CLDN2, RPS6KA3, PROS1, NF2, ERBB2, BRAF, KRT8, FYN, CAMK2A, MAZ, GRIA4, ACACB,
TRPC4, BCL2, SLC18A3, SH3BP4, CDH5, FPR2, CLTC, ATP12A, ARAF, SCN5A, HSP90AA1, PTPN11, RACK1, PTTG1IP, CAV1, DNM2, ITGB2, KCNJ1, SLC2A4, STAT1, DGKD, F9, WAS, EZR, PTPRA,
EXOC4, CRYAB, PPP1R12A, YES1, ADD3, KDR, TRPV5, KCNK3, ICAM1, PPP1R16B, SDC4, CD19, SERPINF1, DGKK, SLC28A2, KIDINS220, PIKFYVE, SLC9A1, OSBP, FEN1, CTNND1, DGKA, STK39, P2RX7, EGFR
